Organism: Homo sapiens
Source: ChEA3 tissue library, skin
Content: genes co-expressed with the factor in samples of this tissue

Co-expressed genes (300):
HNRNPD KHDRBS1 SERBP1 PNN CCNJ HNRNPA1 SMC1A DEK ELAVL1 HNRNPK AUTS2 TAF4 TARDBP NUCKS1 ANP32A HNRNPA3 ILF3 WBP11 SMARCA5 PTMA MCMBP HNRNPA0 LMNB1 FAM184A MCM4
NASP MDC1 VANGL2 LARP1 HNRNPH3 SRSF1 SMARCC1 OSBPL11 HNRNPUL1 HNRNPU SMG7 HNRNPR LBR HNRNPM CCNA2 NONO TRIM36 SPIN4 NUP153 HESX1 CDCA7 LSM14A NEMP1 H3-3A CBX1
RUMY2 PTPRD JADE3 SFPQ NUCLEOLIN KDM2B HNRNPAB PKP4 ZBTB39 UNG RTN3 CNIH2 SOX21 MIS18A NAP1L2 RAD23B CRKL HEY2 RBM17 ZNF711 GPR27 TMPO HNRNPA2B1 STRBP PLK4
FUBP3 TMEM200C TAF5 KIF11 HMGN1 SMARCA4 FGFBP3 SRSF2 MEX3A E2F3 CDC7 PSIP1 TRIM24 PANK1 RRP1B AKAP1 TCERG1 TFAM DSCC1 NXPH2 BCL9 CBX2 PKIA AK4 UBP1
SRPK1 SINHCAF G3BP2 DTL ARL13B TOX3 RP11-364B14.3 UHRF1 NUP107 MCM2 NSMCE4A BCOR CS STAU1 YWHAG RHBDL3 PFAS KLHL23 PPM1B SMC3 BUB1B PPM1E CCDC181 SSRP1 TEX21P
HOMER1 MSH2 HDAC2 MATR3 EZH2 REEP1 MBTD1 RPRML HNRNPL NAP1L1 SUPT16H CSDE1 SALL2 NUDT21 GRIP1 BEND3 TIMELESS MCM6 KCNH8 ZNF664 CCDC117 ARL6IP6 KCNQ2 SF1 YTHDF1
SCML2 CYYR1 PUS7 PROSER1 CACHD1 SMC2 PHF10 RUMY1 PNMA1 TSPAN12 CCDC47 TCF3 NUP160 PLCH1 RFC3 CTNND2 USP10 LRIG1 UBE4B PUM1 CDCA7L FXYD6 RMI1 CD2AP IGF2BP1
MCM10 DEPDC1B PLAAT1 IGFBPL1 HNRNPDL PARP1 RHNO1 ARHGAP19 CLCN4 SMCO2 TOPBP1 NUFIP1 DENR MRFAP1 EIF3A MSH6 MSI1 SLAIN1 CANX PAICS SAP130 SCAF4 CCDC177 HS6ST2 RBM25
RP5-862P8.2 P2RY1 STOX2 CHD7 RCOR2 TFDP1 CENPA CNOT6 SEPHS1 NSUN2 RNF138 TMEM151B ASXL3 NUP50 RCC2 MED14 ZBTB12 SRRM1 ATAD2 RBM27 SPIN1 XK INCENP MCM3 KPNB1
PPP4R3A SUZ12 MTMR1 CDC25A BRSK2 TMEM121B SERTAD4 HIPK1 PPM1G PATZ1 ZNF318 RPRD2 FNBP1L LIG1 MCM7 ADSS2 RPIA KIF5C GTF2A1 CHSY1 ZNF204P CENPH CDC6 TSPAN13 TUBGCP3
ZC3H18 PHF21B PA2G4 TUBB2B AADAC STK26 WDHD1 USP7 TACC3 CLINT1 NDC1 CAAP1 JPT2 COL2A1 IGDCC3 PEG10 TRAPPC13P1 ZBTB18 NPY5R CENPQ RPRD1B EIF1AX HMMR ZNF423 SOX3
CRABP1 KIFC1 LDLRAD3 TUBB UBA2 AXIN2 RAD51AP1 NXPH1 RUMY4 MSH5-SAPCD1 RP11-562I5.1 YTHDC1 CREBBP SPSB4 ZNF663P FAM199X NMU CRY1 ZBED4 FAM181A YTHDF2 LRRC8B MEX3C NCAPH VBP1

Transcription factor: CTCF (CCCTC-binding factor)
